abnormal pinna hair pigmentation
Mus musculus, Mouse Genome Informatics, Mammalian Phenotype annotations of single-gene genotypes

amount and distribution of yellow pigment (phaeomelanin) relative to black or brown pigment (eumelanin) is decreased or increased in hair located behind the ears when compared to control animal pigmentation

Identifier: MP:0009928
Parent terms: is a abnormal coat/hair pigmentation

Genes whose perturbation gives this phenotype (3):
- a (nonagouti): a<6H>/a<6H> PMID:5962396; a/a<6H> PMID:5962396; a<da>/a<da>; 4 more
- Slc45a2 (solute carrier family 45, member 2): Slc45a2<Ltct>/Slc45a2<+>
- Mc1r (melanocortin 1 receptor): Mc1r<E-so3J>/Mc1r<+>; Mc1r<E-So4J>/Mc1r<+>
